# left/right pattern formation

Organism: Caenorhabditis elegans
Source: Gene Ontology annotations
Aspect: biological process
Evidence codes: IEA electronic annotation

The pattern specification process that results in the subdivision of the left/right axis in space to define an area or volume in which specific patterns of cell differentiation will take place or in which cells interpret a specific environment.

Genes annotated directly: involved in, IEA (4):
- hum-1 (Unconventional myosin-Ie)
- myo-6 (Myosin motor domain-containing protein;Myosin_tail_1 domain-containing protein)
- nmy-1 (Myosin-11)
- nmy-2 (Myosin-11)

Further genes annotated to more specific terms (30):
bar-1, calf-1, ced-1, ced-10, ced-12, ced-6, ced-7, cog-1, dsh-2, egl-19, egl-20, gsk-3, hmp-2, hum-5, inx-19, mes-1, mig-14, mig-21, mig-5, mom-1, mom-2, mom-5, nsy-1, nsy-4, nsy-7,
rig-6, sek-1, src-1, unc-40, wrm-1

Identifier: GO:0060972
Parent terms: is a regionalization
Child terms with annotated genes: determination of left/right symmetry (12); left/right axis specification (18)
